# mouse aging downregulated agemap

Organism: Homo sapiens
Source: Enrichr library Enrichr Users Contributed Lists 2020
Set type: gene lists contributed by users
Resource: https://maayanlab.cloud/Enrichr

Genes (133):
PRKRIP1, VAPA, UXS1, CHAF1B, KPNA2, UBE2D3, OAT, NPM1, COMMD7, HIF1A, MEX3A, CKAP4, HSPD1, USF1, FKBP4, MAD2L1BP, SF3A3, CCT3, PAICS, SPARC, SCOC, THRAP3, KCND3, NPC2, WTAP,
AMY2A, CCNA2, PFDN2, SLC25A17, PLAGL1, MDH1, PTOV1, TMSB10, RBM14-RBM4, TUSC3, BRD2, RPL15, SDCCAG8, EEF1A1P5, PRDM16, DDX56, HNRNPAB, HMGCR, GPC3, PTP4A1, AMY1B, RPL23, RPS17, HMGN2, ZMYND8,
GTF2H2C_2, SERPINA6, HSPA5, PTPN13, RTL1, ABCD4, E2F6, RPL35A, BOP1, RPS2, SNRPG, ANXA5, PEX19, AIP, EIF4G2, SLC13A4, SNRPGP15, XRCC4, ARID4A, UBC, ALDH3A2, CCS, AMY2B, HMGN1, COPZ1,
COL1A1, PSMA2, BNIP3, HDGF, DDAH2, RPS14, TFB1M, DSTN, SLC25A5, SCNM1, RBM14, EMILIN1, ZBTB42, TGFB1I1, AUP1, KDM2A, RPS6KB2, AMY1C, ALAD, PPIA, GFER, CCDC154, GOLGA3, COL1A2, EIF5AL1,
RPS7, TCERG1, COPS7A, XPR1, HOXB1, TPM1, SCP2, TOP2B, GTF2H2, ADAMTS10, GTF2H2C, ANP32B, SURF4, MICAL3, SATB1, HMGA2, PHF6, RYK, EIF5A, PRDX3, STMN1, ACTA2, SMARCD2, PSMD2, TAF6,
ELP4, ATL3, EEF1G, RCBTB1, EEF1A1, SARNP, CLCA1, AMY1A
